blood vessel endothelial cell proliferation involved in sprouting angiogenesis
Macaca mulatta, Gene Ontology annotations

The multiplication or reproduction of blood vessel endothelial cells, resulting in the expansion of a cell population contributing to sprouting angiogenesis.

Identifier: GO:0002043
Parent terms: is a endothelial cell proliferation; part of sprouting angiogenesis
Aspect: biological process
Evidence codes: IBA biological aspect of ancestor; IEA electronic annotation

Genes annotated directly (3):
- BMPER (BMP binding endothelial regulator): involved in, IEA
- BMP4 (bone morphogenetic protein 4): involved in, IEA
- NRARP (NOTCH regulated ankyrin repeat protein): involved in, IBA
